Gene set: GAMMA-INTERFERON
Species: Homo sapiens
Database: Harmonizome dataset DGIdb Drug Targets 2026
Link: https://dgidb.org/results?searchType=drug&searchTerms=GAMMA-INTERFERON
Set type: drug
Association: protein-drug associations by data aggregation and curation
Measurement: association by data aggregation

Genes (10):
- IRF2 (interferon regulatory factor 2)
- PLAUR (plasminogen activator, urokinase receptor)
- CYP27B1 (cytochrome P450 family 27 subfamily B member 1)
- CD44 (CD44 molecule (IN blood group))
- TG (thyroglobulin)
- ANPEP (alanyl aminopeptidase, membrane)
- TYMS (thymidylate synthetase)
- NTRK1 (neurotrophic receptor tyrosine kinase 1)
- AGTR1 (angiotensin II receptor type 1)
- BCL2 (BCL2 apoptosis regulator)
